# aortic valve stenosis

Organism: Rattus norvegicus
Source: Rat Genome Database disease ontology annotations
Evidence codes: IEP expression pattern; ISO sequence orthology; ISS sequence or structural similarity

An aortic valve disease that is characterized by narrowing of the heart's aortic valve opening.

Genes annotated directly (30):
- Adrb1 (adrenoceptor beta 1): ISO PMID:1648674
- Apob (apolipoprotein B): ISO PMID:11903341
- Bambi (BMP and activin membrane-bound inhibitor): ISO PMID:23168040
- Bmp4 (bone morphogenetic protein 4): ISO from ClinVar PMID:25741868
- Col4a1 (collagen type IV alpha 1 chain): ISO from ClinVar PMID:19344236
- Col9a1 (collagen type IX alpha 1 chain): ISO from ClinVar PMID:28492532
- Dmd (dystrophin): ISO from ClinVar PMID:25741868
- Egfr (epidermal growth factor receptor): ISO PMID:10700187
- Egr1 (early growth response 1): ISO PMID:15597579
- Eln (elastin): ISO from ClinVar PMID:10190538; ISO PMID:11175284
- Eno3 (enolase 3): IEP PMID:8594891
- Esr2 (estrogen receptor 2): ISO PMID:15533858
- Idua (alpha-L-iduronidase): ISO from ClinVar PMID:11735025
- Jarid2 (jumonji and AT-rich interaction domain containing 2): ISO PMID:18805276
- Lgals3 (galectin 3): ISO PMID:15520318
- Mir210 (microRNA 210): severity, ISO PMID:24626394
- Mmp1 (matrix metallopeptidase 1): ISO PMID:15780799
- Nfatc1 (nuclear factor of activated T-cells 1): severity, ISO PMID:23578508
- Nppc (natriuretic peptide C): IEP PMID:17709640
- Ogt (O-linked N-acetylglucosamine (GlcNAc) transferase): ISO PMID:22128088
- Ppp3cb (protein phosphatase 3 catalytic subunit beta): ISO PMID:15533858
- Ptpn11 (protein tyrosine phosphatase, non-receptor type 11): ISO PMID:10700187
- Slc17a5 (solute carrier family 17 member 5): ISO from ClinVar
- Sp7 (Sp7 transcription factor): severity, ISO PMID:23578508
- Tnf (tumor necrosis factor): ISS from MouseDO
- Tnfrsf11b (TNF receptor superfamily member 11B): ISO PMID:20211333
- Trio (trio Rho guanine nucleotide exchange factor): ISO from ClinVar PMID:25741868
- Ttn (titin): ISO from ClinVar
- Vdr (vitamin D receptor): ISO PMID:11359741
- Vwf (von Willebrand factor): ISO PMID:26705879

Further genes annotated to more specific terms (265):
Dtna, Csrp3, Dsg2, Tubb5, Aars2, Coa5, Raf1, Dnajc30, Myl9, Gtpbp3, Polg, Becn1, Ank2, Myoz2, Timp2, Cav1, Mylk2, Pla2g6, Nppa, Txnrd2, Prdm16, Bag3, Tsc2, Map2k2, Lamp2,
Coa6, Ucn, Dsp, Tnnt2, Myc, Cyp2e1, Hspd1, Frzb, Pmpca, Lrp2, Idh2, Kcnq1, Traf6, Cyp4f5, Ttr, Nf1, Sos1, Cryab, Tbx20, Ctnnb1, Myl4, Obscn, Mib1, Nebl, Vars2,
Actn2, Agt, Rit1, Pex6, Nsd2, Scn5a, Ctsl, Nmnat2, Dll4, Elac2, Casp3, Actc1, Notch1, Alms1, Braf, Kat8, Jph2, Fads2, Mtpn, Myl7, Hbb-b1, Puf60, Cd40lg, Src, Fasn,
Akt1, Agk, Cox15, Acacb, Cyp1b1, Sgcd, Gja5, Tbx1, Cma1, Cd36, Gtf2ird1, Myh7, Plcb4, Mmp2, Klhl24, Flnc, Ephx2, Ryr2, Ndufb11, Lox, Dnmt1, Capn2, Npm1, Gata5, Atpaf2,
Ctnna3, Tmem43, Rbm20, Cacna1d, Fbxw4, Prkag2, Etfdh, Gtf2i, Lmna, Tbca, Rcc1l, Yy1, Taf10, Nppb, Il6, Xirp1, Cc2d2a, Cs, Tgfb1, F5, Fkbp6, Pgap3, Tp53, Myh6, Hesx1,
Slc20a1, Cplane1, Ace2, Calr3, Tmem70, Myl3, Myh7b<em1Blar>, Tpm1, Acad9, Lztr1, Rnf123, Mypn, Meis2, Pepd, Myo6, Mto1, Mmp9, Eif4h, Nexn, Bud23, Pkp2, Calm3, Mir451a, Vcl, Hspb1,
Nfia, Cacnb2, Rassf1, Kcnq2, Slc25a4, Mir208b, Tmpo, Tcap, Des, Trpm4, Ahr, Limk1, Tnnc1, Slc9a1, Ldb3, Mlxipl, Ndufs1, Dsc2, Nme1, Asxl3, Cep290, Jup, Agl, Klhl41, Map3k7,
Bcl2, Igf1, Alpk3, Cacna1c, Igf1r, Icam1, Ptgs2, Nkx2-5, Scnn1b, Hey2, Ankrd1, Adm, Dlg4, Fzd9, Kcne1, Fhl1, Myh7b, Enpp1, Slc19a2, Slc22a5, Myl2, Cyp4f4, Pkd1, Pomc, Tnni3,
Ncf1, Akap6, Kcnj5, Pln, Baz1b, Myom1, Celsr3, Pccb, Pth, Akap9, Smad6, Ptpn1, Fkrp, Cav3, Edn1, Naa10, Pdlim3, Kcnj2, Clip2, Cyp1a1, Gaa, Col1a2, Lama4, Mybpc3, Oxtr,
Naa15, Map1lc3a, Casq2, Emd, Abcc9, Fbxo32, Lpl, Slc30a5, Ndufs2, Col4a4, Fxn, Corin, Hcn4, Hfe, Ilk, Fzd3, Fnip1, Mybphl, Fhod3, Lat2, Trim63, Lamp2<em1>, Casr, Htr2b, Adgrl4,
Retn, Ighe, Uqcrc1, Atp5po, Ctf1, Ins2, Trmu, Gla, Hmox1, Gjb3, Shoc2, Irf9, Spop, Nipbl, Kcnh2

Identifier: DOID:1712
Synonyms: aortic stenoses; aortic stenosis; aortic valve stenoses; AS; rheumatic aortic stenosis; rheumatic aortic valve stenosis
Parent terms: is a aortic valve disease; is a Ventricular Outflow Obstruction
Child terms with annotated genes: supravalvular aortic stenosis (23); subvalvular aortic stenosis (239); Calcification of Aortic Valve (15)
